Organism: Homo sapiens
Source: Harmonizome dataset GeneRIF Biological Term Annotations
Set type: biological term
Association: gene-biological term associations from literature-supported statements describing functions of genes
Measurement: association by literature curation

Genes (362):
CXCL8, CEBPA, CCDC62, NR1H3, PPARG, TP63, PNRC2, CDK9, TGFB1I1, TRIM28, SUB1, HNF1B, FOXH1, DDX5, GLMP, CTNNB1, MAFG, AR, TNRC6A, FUS, APOC3, ZBTB17, THRB, MIXL1, PDCD5,
MAK, CDH1, ATXN2, TAF5L, COPS5, PSIP1, RFX1, CEBPD, ATXN7, CD44, ITGB3BP, SRRM1, ZNF335, UBE2I, NR0B2, FLNA, CIITA, EHMT2, PRDM16, NFKB1, ESRRG, CIZ1, VWF, SRC, UXT,
MIR132, DDX17, RUNX3, ZCCHC12, PCMT1, TFF1, THBD, INSIG2, MED13L, BACE1, POU1F1, RNF187, ANKRD12, PPARA, FOXM1, CEBPB, IRS1, TRIP6, NRF1, NACA, RARB, DAXX, PRKACA, TFAP2A, SMARCA4,
RBM14, APEX1, MFN2, LAMTOR5, POU5F1, NCOR2, PLAC1, PPARD, BTG2, PRKAA1, TLE1, SNAPC1, NCOR1, CSNK2A1, HNRNPK, LPIN2, CRTC3, MAML1, JDP2, ESR2, FHL2, ANKRD11, SNAI1, AGR2, ZNF764,
SREBF1, KAT2A, BRCA1, MED25, NCOA4, HIPK2, CTNNBIP1, ARNT, EPAS1, DHX9, NR1D2, MN1, PRMT6, NFATC2, FOXO3, APP, NODAL, FGR, EYA4, CD160, ONECUT1, PSMC3IP, SIRT1, MED14, NEK8,
RNF14, YY1AP1, PALS1, PRMT1, SS18, PELP1, IKBKB, EPO, PARG, LPXN, ACTN4, RXRA, PRKAB1, TRERF1, PARK7, HBB, SETD7, RELA, PRKCQ, LMNA, FERMT3, GATA1, NONO, MYB, TOP2A,
CYP7A1, SMAD3, SQSTM1, USF1, MAPK3, RUNX1, STAT5A, RUNX1T1, KMT2A, FANK1, BRD4, MAPK14, POLR2A, HCFC1, IRAK1BP1, FLII, BRCA2, ELK1, CALCOCO1, NR1H4, MAX, HTATIP2, NR3C1, HTT, NR1I3,
CPA2, CDK2, CDK8, MCM4, FERMT2, TXLNG, TADA3, MEF2C, YAP1, PKM, ZNF318, DDX54, NCOA6, AREG, SMYD3, EZH2, THRA, ARID2, TGFB1, WT1, MDM4, KRAS, CPAP, ERBB4, PKD2,
ENHO, FXYD2, CXADR, RB1, SLC2A4, HPCA, CDKN1A, KAT5, MMP9, HMGB1, DNM1L, SP1, SNCA, NCOA3, KLF4, PGR, STAT1, PARP1, MACROD1, SRCAP, RUVBL1, TNNI2, PPARGC1B, PCBD1, IL12B,
CCNB1, PRKACB, CRKL, ITGB3, EPB41, TCF20, THRAP3, ATF4, TP53, YY1, ASH2L, SMARCD3, MAPK1, RBPJ, EP300, PPARGC1A, IL2, PML, USF2, CRTC2, PSEN2, SLC2A2, GNAS, NOTCH1, KLF1,
CDK1, HNF4A, SPEN, ALAS1, HSF1, NR1I2, CAV1, CTRC, JMJD1C, TDG, IFNB1, NF1, CD36, ZNF224, FN1, PAX8, GATA3, MDM2, STAG2, SOX2, UGT1A1, NCOA2, MYC, POU2F1, INS,
ESR1, STAT6, FNDC5, NR3C2, IRF2BP2, MED1, E2F1, CXCL10, CBX1, SP100, JADE1, UCP1, CITED2, STK11, LPIN1, RFX3, EMD, CRTC1, TNFSF15, CHD1, SND1, LHCGR, TAF7, TCF7L2, NPAT,
JUN, CREB1, HIF1A, MSH2, CARM1, GCGR, NCOA1, VEGFA, PHF8, RAC3, RANBP9, CCNA2, TPX2, PTGS2, PNPLA2, MTDH, SIX3, IL18, ZNF148, EGLN3, NR5A2, PRMT2, CASP8AP2, NR4A1, RARA,
SUMO1, WWTR1, HDAC1, NFE2L2, FOXG1, EWSR1, IPMK, ESRRA, CREBBP, NR4A3, MXD1, NPM1, BTG1, IFRD1, HEY1, SRA1, PIN1, KAT2B, CYP2C9, AKT1, NR5A1, SNW1, CCND1, STAT3, MED29,
ABHD5, HBG1, IRF3, NEWENTRY, INSIG1, VDR, MIR375, FOXO1, PRPF6, TBP, FOXJ1, ABCB1

Set: coactivator
